Organism: Homo sapiens
Source: ChEA3 tissue library, cervix
Content: genes co-expressed with the factor in samples of this tissue

Co-expressed genes (300):
ZNF700, CRKL, FAR1, RANBP6, KLHL9, ZBTB33, ZNF132, FEM1B, TRMT13, MSANTD4, DYRK2, CAPRIN2, BIVM, TMX2P1, SMAD5, SERTAD4, TOPORS, FRG1GP, VCPIP1, ZRANB2, ATL2, CTAGE15, PTAR1, ZNF443, MYSM1,
PRPF40A, LPGAT1, LRRC58, NANP, EFCAB7, CEP290, RBMXL1, VN1R83P, SOCS4, SKIC3, ZBTB1, MTX3, SUPT20H, ZNF189, MTERF2, SPAST, PRKAB2, MFSD8, TMED5, RBAK, UTP14C, FUBP1, TLCD4-RWDD3, ZC3H11A, SRSF11,
PURA, KRAS, RHEBP2, NRIP1, DEPDC1, FAM20B, KITLG, HYCC1, ANAPC4, ZFP62, CRYBG3, CDC37L1, ANKRA2, ZBTB26, BBS10, ZNF449, RNF217, ZNF680, SAMD8, C2orf69, RBM26, ZBTB41, PLPP6, GNPDA2, USPL1,
ARHGAP12, SAGE1, PRPF39, TPP2, NFE2L3P1, AP1AR, HNRNPDL, ZNF678, LUC7L3, IFT80, OTUD6B, RP11-761N21.2, ARGLU1, MAGOH2P, CRYGS, EQTN, MYBL1, BIVM-ERCC5, PHTF2, PNISR, PKN2, ZNF266, HS2ST1, DCAF4L2, SS18,
FAM199X, UHMK1, ATP2C1, UBA5, IGIP, ZBTB34, SOCS6, RP11-562I5.1, TEX15, ZNF146, STX2, MAP4K3, PHOSPHO2, NCK1, ZUP1, DNM1L, KIF3A, ZNF248, SLC5A3, ZNF799, FRA10AC1, PAXBP1, PPWD1, ZNF92, DENND11,
KBTBD6, ZNF749, FIGN, ZNF24, GABPA, FHIP2A, MIB1, ENDOD1, ZNF148, RBM25, ZDHHC23, BBS12, SLC26A2, U2SURP, ARHGAP21, DCUN1D4, ZNF823, HSP90B1, CDC50A, LIG4, BPNT2, USP45, ADAT2, ZNF816-ZNF321P, ZBTB6,
TRAM1, METTL4, C4orf46, COPB1, PIGN, NUFIP2, KIF5B, EXOC8, KRIT1, LTN1, MTNAP1, CUL5, TBL1XR1, PLEKHA8, HNRNPA3, NCBP2, ANKRD26, AGL, ZNF833P, PRKD3, LCORL, DNAJC25, PDZD8, RP11-266L9.3, ACAD11,
XPO4, MRPL50, HCFC2, ZMYM2, FOXD4L5, RWDD3, MTERF3, PIK3CA, YOD1, HOXD10, CFAP97, ELK4, KATNAL1, AMD1, PAICSP5, FASTKD2, SSX2IP, HAUS3, RLIM, SHOX2, PURB, MINDY3, PRP4K, ZMAT3, TTC21B,
FRG1FP, PRIMPOL, SOCS5, VAMP4, GSTT2, SH3YL1, PNN, PPP1R3D, HMGN1, CIP2A, PPFIBP1, NEMP1, TMEM38B, ZBTB5, LYSMD3, KTN1, EEF1AKMT2, ZNF721, ZNF12, FKTN, FASTKD1, DIO2, ZMYM1, EDEM3, SLC25A46,
CTD-2623N2.3, DNAJC27, SP3, SGMS2, ATP5F1AP10, SEC61A2, CFHR3, PHACTR2, PHF6, RAVER2, PTPDC1, CBR4, NR2C1, MEMO1P1, VN1R108P, POLI, KLHL31, PANK3, RNF169, SMARCAD1, RO60, RNPC3, LNPK, APC, RP11-686D22.3,
ZGRF1, SLC37A3, AC008155.2, TMTC3, RAD54B, NAPEPLD, AC006130.4, SMIM13, ZNF831, ARL5A, RANBP3L, CACUL1, CCDC54, RPS27P25, CCP110, ZNF260, TIA1, PAIP2B, FZD6, FMNL2, PIGK, GNB4, LGALSL, GOLT1B, B3GNT2,
IGHVIII-44, LRRC40, CCSAP, TMX3, TCERG1, FAM76B, CKMT1A, PRELID3B, EPB41L4B, VPS54, SMC5, HNRNPA1P16, BRD10, GAPDHP15, ZZZ3, CDC7, RAB6C, MASTL, MAN1A2, CRY1, RP11-777F6.3, POLK, POLR2B, MALT1, TRUB1

Transcription factor: JRKL (JRK like)
